microRNA: hsa-miR-25-3p (part 3 of 3)
Species: Homo sapiens
Database: DIANA-TarBase v9

Targets supported by HITS-CLIP, PAR-CLIP, continued:
SAR1A FAM43A RBM38 AGO4 SRGAP3 GFOD1 AP1AR WWC3 ITM2B RBAK DHX15 RBSN ERLIN2 CHD2 CDR2L LIMA1 CXXC4 ABCE1 SLC24A3 ZNF121 ELF2 ETV3 ZC3H13 RPL11 TSC22D1
ARFGEF1 GSK3B ZYG11B DSC2 UVRAG RRS1 BMS1 DIS3 FASTKD4 PAF1 ABCF2 GANAB TASOR2 LYSET PHF12 ITGAV PTK7 COX5B INTS15 TSNAX ODC1 FEN1 DCLRE1B COPS6 GNB1
DAPK1 FEM1C MORF4L1 ZRANB1 SLC1A2 PNN PDIA3 SSU72 DIDO1 SLC25A36 BCL11A SPRED1 KLHL11 IMP4 ZNF513 GHITM ZNF367 HIC2 JADE2 RRP12 PGAM5 CAMTA1 ATP5F1A BCAT2 LARP4
PRKCD UBE2E2 VEZT AAR2 SHLD2 FAF2 ST7L ELAVL1 HIRA SNX10 ERGIC1 CCT8 DMXL1 FER KMT2A TIA1 FAM32A ARHGAP35 SUMO2 CXXC1 SEMA7A ZNF609 EIF3I H1-0 FEM1A
AK9 SPICE1 NABP2 BRWD1 RAC1 MDM4 YWHAH DISP1 MPRIP PPT2 ZNF207 AHDC1 H2AC4 NT5E WIPF2 CRACD CPEB2 SREK1IP1 MPV17 CASP3 SF3B3 PSMD2 SOBP GRSF1 CSNK2A3
FAM220A PDK4 RAB8B DYRK1A DLAT NCOA2 ARF6 CLTC VPS26A PSME4 PPP1CB UBE2K RPE CCT3 LPIN1 PTPN23 EIF4G1 ZBTB33 MED13 BTBD1 HERC2 PARM1 CEP135 TRIP13 GATC
SYTL2 ATL2 CBX4 SLF1 CHD6 CDK9 HOXA5 LRCH3 PRDM4 VMA12 PDS5A SACS ERO1A RNF223 ZNF282 SUMF2 SEC61A1 CDK14 NR1D2 SCAF1 MADD LETM1 TOPBP1 LONP1 HLCS
DHCR24 QARS1 PEBP1 CRIM1 SMG7 PAX9 PPIP5K2 CHP1 CIP2A MIDN RRP15 VPS36 MAP3K7 C6orf62 RAN FAF1 TMEM131 GOLM2 CDK5R1 CHD1 CCNQ OGT ARHGAP21 NCKAP1 S100A14
NPTX1 EED NDC1 RESF1 GBP3 SPMIP1 INIP CRTC2 TCP11L1 HNRNPM SERTAD3 CHD3 ALMS1 USP33 DDX3Y C6orf132 NFAT5 SMU1 AGPAT3 SF3B1 VPS4B DCTN3 ERGIC3 IGSF8 NET1
PPP1R10 RPS6KA5 ZFP91 ANKRD46 PSMB1 LHFPL2 QRICH1 TMCC1 TTC4 LIN54 FLNB HAS3 GALNT7 RIF1 PDE4D PLEC FBXO33 SGMS2 HEG1 WDFY3 MAL2 GLG1 YWHAG SLC46A1 CDH1
NUDT9 MYO5A DENND4B NBAS NDUFB10 RNF40 RAD23B VMP1 BAG4 CALM1 PRMT3 EIF1AX DHX40 AMBRA1 PURA MARVELD2 FAM107B GAA MID1 API5 POC1B-GALNT4 AKAP5 GNS CDC42 STK40
DKK1 DST DIAPH1 ZEB2 FRRS1 LPP TEF KDM5C CCT4 ZNF780B CD9 CCNK ZNF385A SCAF11 RAB12 CSNK1A1 SMAD4 MRPS35 RFFL BRD2 PAPOLA HADHB SLC20A1 AASDHPPT MICU1
MATN3 COX8A ZNF793 RAB5C CNOT6L MEGF8 SHOC2 NUP50 MTCL2 SLC71A1 PRPF40A PCDH1 DMXL2 SLC71A2 MKNK2 GTF2B FKBP5 USP1 EDIL3 FUS CASTOR2 LPCAT4 HOXA13 RNF146 ASXL2
MAP3K2 DENND11 BRPF3 EPB41L1 PSMG2 DNAJB14 AFF3 SRRT CCAR1 UNKL HGSNAT ARPC2 GOLPH3L CTCF TMEM267 NSUN4 UST ZNF644 MCM6 JAG2 KIF18B U2SURP RLIM RPL22L1 MTF1
SMAD2 USP54 ZNF92 HMGB1 INPPL1 SS18 MAK16 MET FBXL19 EDEM3 GTF3C4 ZNF486 TGFBR1 NCAPD2 ELP3 ANKS1A CDK8 KMT2D SLC35B2 POLA1 GALNT3 ZBTB7A RICTOR GHR SEC24D
SPECC1L SSH2 PHF13 ANKRD13A EPC1 ATXN1 CRTC3 FIGNL1 TRAPPC13 MTNAP1 PPP6C KLC1 DHX36 TAGAP DUSP8 FERMT2 TMEM248 BAZ2A ABHD13 BAZ1B NCOA4 IQCJ-SCHIP1 YRDC EAPP SLC25A11
CCDC88C CANT1 HERPUD2 CMBL SALL4 UBXN1 USPL1 PPP1CC MBTD1 DBF4 ATP5PB RBM23 ILF3 MAN1A1 SLC25A3 NIPA2 POLR2B WDR81 SSR3 LPCAT3 GATAD2B TRIP12 ADNP2 CHIC1 MSH2
GOLGA3 PDIA4 BAG3 ARID1A PDE12 TANC2 MARCHF8 LMNB1 PCGF6 APBB2 E2F4 RPAP2 OSBPL9 PRPF8 BPNT2 CASK MTHFD2 PPM1A RABGAP1L GID8 UBE2G1 TMF1 IGSF3 WRNIP1 SPECC1
BRD1 MCU GABRG3 PTGES2 ANXA7 SQLE ABI1 CBL VCP TTC13 PHAX MAP3K21 MBOAT7 PCGF2 RGL1 ZNF260 VASH2 TMEM25 ZFAND6 RNPEPL1 RNF141 SLC36A1 OGDH SETD2 MAP4K4
KDSR DUS1L DGKE FEM1B INTS1 ARHGEF9 FAM168B GNAI3 BCL2L13 PEX11B RCHY1 DCC SH3RF1 NEFH HAT1 TMEM184B ANKRD10 RABEP1 SMCR8 RHOA METTL3 ACTB RNF103 NFIB ATF7IP
CHTF8 RCOR3 ELMO1 GAPDH MED25 FYN ZNHIT6 ZNF267 GFPT1 SAFB2 SOX9 MYL12B ATP6V0E1 MAGI3 WWP2 SSX2IP SLC17A5 SF3B6 MAGED1 FIP1L1 PCMT1 EEA1 ATXN10 SREBF2 AURKAIP1
TOP2A CACNB2 METTL2B NLK SRSF10 CDC73 B4GALT6 FBN3 ETF1 ASF1B GABARAPL1 IKZF2 SRP72 NOL11 EGFR ATP2B4 DBT PCNT SNIP1 RAB3B CCDC85C IL1B CTNNB1 HMX3 TMEM185B
CHM GPHN MARCHF6 MORC2 LMO7 SMNDC1 EIF3E DEK NFIC ADGRL1 CCDC47 GREB1L BLTP2 DDIT3 ZNF182 FBXO48 IP6K2 CDK6 ZNF780A MBD6 SP4 SLC25A32 WNT3 HGS EML4
RECQL5 LCLAT1 TUBGCP3 DLGAP5 GCN1 TRMT10C WIPI2 NUDT21 EPN2 THRAP3 TRA2A PTCD1 ENSG00000282988 NPC1 L1CAM OTULIN YWHAQ SRSF1 PSMD1 HUWE1 STYX TNPO1 ZC3H3 TNFRSF10B ZC3H7B
MYCBP REV3L CDK16 SEMA3C ADNP USP12 COBL BIRC6 MAML1 YIPF4 DCTN2 SEC24C FUBP1 ATP1A1 TMEM50B MACF1 ZNF652 AKAP1 NOP56 TACC2 DHX8 RHOT1 ZBED6 DDX49 NUP205
MRPS21 KLF6 USF3 KANSL1 NOTCH2 SMURF1 GOLGA1 SCAI KLHL21 ZFYVE16 DERL1 RC3H2 RGS1 NUP153 PKD1 CEP170 NAP1L1 ZC3H8 TMEM59 CAPRIN1 TCP1 IKZF1 CLU SLK DDX39B
MRPL30 SQSTM1 AHCTF1 SNX3 SHTN1 MITF IL6 CTDSPL2 EZH1 KIF20A GSK3A CTNNBL1 TEX2 VPS50 CORO1C EMC4 FH DVL3 CEMIP2 ARB2A VIRMA SETD5 COQ8A RP2 DCAF7
NUAK1 SEMA4C PLP2 EIF4EBP2 RAB21 TKT FAM111B MLLT1 RFX7 ZBTB34 SLC27A3 TFDP2 GDE1 USP14 FAM91A1 STEAP4 WSB2 CYRIB COPS2 LARP1 NEDD8 AVL9 GLYR1 INSIG2 RPA2
DCAF8 PDE8A ZNF304 RSBN1 USP9X PLCL1 BSDC1 ALAS1 CWC25 TMEM127 SOCS6 NDUFAF6 UBTD2 LDLR ESCO1 UPF1 SLC38A1 STARD3NL INPP4B ZNF462 PLEKHA3 PRKAA2 RALA SLC20A2 ACVR1B
AJUBA EI24 ACLY NOL4L HNRNPC PLAU JAG1 PRPF38B MMP16 DNMT3A YKT6 MRRF TPM4 STT3B TSLIG3A TOB1 PRR14L CXCL5 MB21D2 GTF2A1 RPP14 PRMT5 RAB10 PTPRF ASXL1
CCDC171 CEP152 RBM26 RXRB MYB PEF1 UAP1 ZPR1 ITSN2 BLTP3B USP38 CDC23 RSF1 XRCC6 C14orf119 CSNK1G1 PPTC7 NOM1 QSER1 MED19 MED29 OTUD7B CHRNG KIAA0232 ROR1
ATM TRIM44 RPL14 BICD2 GAB1 REEP3 NDST1 CIZ1 OGFOD1 ZFHX3 IGF2R CAPN2 IPO5 EDARADD ATF6 ARPP19 PRKAA1 PCBP2 GABRQ NDN YAP1 PPP3CA FOXJ3 CCNG1 TAGLN
ITGB5 GLRX2 PHKG2 TPT1 KCTD10 ZBTB44 THBS1 PIP4P1 STX2 PIKFYVE SNRNP200 RNF213 SRCAP GATAD1 PTGER4 MBD2 GTPBP1 RO60 NASP JUN H3-5 SREK1 GOLGA8A COX6B1 ENSG00000263020
RGS3 STRBP MRPS25 RPS6KB1 RPSA NFIX XPOT ADD1 WASL PTAR1 BIRC3 ARIH2 CDC37 AHNAK2 RIOK3 DNAJA1 SERINC3 PSMC2 ATP5MJ AEN PRC1 SOX11 GOLGA7 WNT9A DHRS7
PCBP1 USP44 MMS19 PRDX5 CNBP ASPH JARID2 COPS3 SMPDL3A RPUSD2 WNK1 UMPS RPL28 PTPRK FBN2 YLPM1 PI4KB SASH1 NOLC1 MED31 SLC35B1 PIP4K2A RPS6KC1 G2E3 LOC128125822
POLD1 ITGA8 RACK1 PEX26 HIPK2 TXNL1 PWP1 SNN PRKRA BRI3BP HCN1 ZC3H4 MYL12A CRKL PNISR ZNF280B MEF2D KRCC1 RPL38 GBF1 KIF2C YIPF6 SEPTIN11 TGIF1 SHC1
DYNC1LI2 PREPL NCAPG SGK3 PPP2R5D TMEM184C STAM RAB1A ETFB NEURL4 ZC3H15 PCYT1B PREB CACNA2D3 FGD6 ANAPC7 DDX6 MCL1 ASB8 HNRNPA2B1 STRN4 TOB2 H2BC9 MYOF FGD4
USP46 REL WLS H2AX RNF19A SUDS3 MAP3K4 PPP1R8 BBX SNTB2 PIM1 TENT5B MARCKS PTGFRN SLC25A45 XRCC5 NUFIP2 ZNF680 CDV3 CENPF BLTP3A RBM12 TAOK1 PHLPP2 RPL29
ARHGAP11A TM2D3 ANXA11 EGR1 TOMM70 SEC62 SHCBP1 HS3ST1 FBXL18 MEA1 AGGF1 KMT2B IP6K1 TNKS2 AFF2 CWF19L1 ZNF148 CDKN1A MAFG ILRUN NOAZFP PCSK1 UFM1 CLINT1 SLC9A1
LRRC58 MYO1B NETO2 ECT2 YES1 ATP5F1B BICD1 RAB22A PRORP EP400 LUZP1 EFEMP1 CAPZA1 FLII DSEL PSENEN GFUS PTPN13 HIVEP2 TNKS COPG1 BAK1 HAPSTR1 SRP9 SLC9D1
AKAP13 BAZ1A TRIM47 ARMC1 CTR9 RPRM TCERG1 BRAP S100PBP DNAJC6 DDX5 TENT4B WDR47 ZRANB2 ITPR3 UBE2R2 PLPP1 RAB7A FGF13 LURAP1L GRWD1 NFATC3 PYGO2 ZDHHC5 USP10
RTF2 SORBS1 TBC1D23 ITGA2 MORC3 HNRNPH3 RNF4 ICE1 GMFB SF1 SPATA2 HNRNPA0 ARF4 DLGAP4 TPR PER1 SH3PXD2A HNRNPDL PUF60 RBM5 YOD1 ARFGEF3 IL10RB ZNF84 SPOCK2
PRKAR1A FAT4 VCPKMT NID1 RNMT GRAMD1B SNAPC1 NOL9 GOLGB1 ANKRD17 CHERP LGALSL HSPA8 RPS20 PCDH9 RER1 COL19A1 SSBP2 DNMT3B STX17 CIAO2A ECD CITED4 PRKCSH FBN1
NUCKS1 FBXO11 MAP4 SNRPD1 SPG21 RBMS2 ZBTB41 PPIB SIPA1L1 DENND1B OXSR1 POLQ SREBF1 KAT7 RBBP6 ATXN1L RINT1 CYFIP1 LBR PIP4K2C SLC12A5 RLF GUCY1A1 TMEM205 ARHGEF7
WDR73 PHF6 DDI2 MPHOSPH6 MTOR CELSR3 NUDT3 HMGB3 NIBAN2 GLIPR1 HSPA9 TMPO SDHB PPP1R11 SMG1 USP22 CSE1L EAF1 CPEB3 ASAP1 DICER1 KCMF1 SERINC1 MKLN1 BCLAF1
ATF1 EP300 CACYBP HNRNPL RB1CC1 FNIP2 SMURF2 DPY19L4 SENP6 DUSP4 ITGA5 RAB23 MTMR1 ENTPD4 TET2 PHF20 RAB6A PWWP2A ZFPL1 SLBP CFAP263 CIPC DDX24 CEP41 BCL9L
KDM3B PARP14 MAN2A1 YIPF3 YPEL5 ASPM SIN3A SELENOT LRRC40 ITGB1BP1 TAF5L SYTL5 PPRC1 ATP6V0B PLRG1 ZNF616 BAHD1 B3GALT2 ATP2C1 EEIG2 IRAK1 CAD GRAMD2B MYO18A AGO3
LRP10 CHEK1 PELI1 EIF5 MED13L UPF2 EIF3B SH3BP4 FAT3 TAOK2 RBFOX2 RRP8 PRRC1 LCOR HELZ COG5 NAA15 PPP1R15B SLC30A6 KIF1C TULP4 BCL9 USP21 PIAS2 CRCP
FBXO30 USP13 FRAS1 TMEM242 PAICS SRPRB ST13 FOXP1 PSMD5 SOWAHC CCDC117 TMPRSS13 SPAG5 NDRG1 USO1 SRPK1 PACS2 SEC16A WDFY1 SRSF4 MYH9 AMOTL2 TBCK ARID5B RPL37
UBQLN2 COL3A1 MMAA FAM111A GTF2E2 BNIP2 PTCH1 EHF UGP2 SCARB2 MAD2L1 NF1 CBX6 GPC1 NDUFAF4 UNC13B PCNX1 ZKSCAN1 SNX8 TMED4 SPTBN1 NOVA1 APC SESN3 LYSMD1
LRRC47 TMEM245 FAM171B BMI1 NSF EPRS1 EXO1 ZNF251 TRIO PRDM15 H2AC6 WDR43 ADD3 PTPN1 IGF2BP2 RAPGEF6 EVI5 AP3M1 KAT6A STK35 RAB33B AUP1 LTA4H ATR VRK2
NAV1 HDIP1 SIRT1 NLGN1 RARS1 MIDEAS ELK4 DSTYK COL12A1 PMEPA1 ANP32A PCNA CHD9 CNOT6 WAC DHX29 FHL3 ZNF292 CPSF7 NRBP1 CSTF1 RHOT2 CAMSAP2 PBX3 TYW3
RPA1 F2R USP34 PAFAH1B1 PIGW LAMA5 SCAMP5 NSD3 DPYSL2 ATP6V1E1 FIBP ZNF714 HIBADH RYBP RTN1 HDHD2 IREB2 PAFAH1B2 MIER1 ZNF507 CFL2 XPO1 HNRNPR FAIM BRD4
TTC28 ZNF264 LRRCC1 RNF169 ZFHX4 RNF216 GABPB2 MBNL1 RABGEF1 ZFP1 CDH3 GFPT2 EPG5 NDUFS5 KIDINS220 KBTBD2 AKAP10 SSRP1 CD2AP RBM18 MYO19 THOC7 FAR1 CDKL5 ZNF532
ITM2A GPRC5A ARL2BP KIF5B KMT2E PSMA7 ADCY1 MAPK14 CWC15 STARD13 SLF2 ZNF770 NUDT4 KMT2C PCGF3 SBNO1 NR3C1 TSLIG2 MTDH PRR11 NAA16 MTX3 BACE1 USP7 CD59
BRD10 PLAGL1 RAE1 KLF3 CCSAP ATP8B1 RBM42 HERC1 ASF1A COX6A1 HAS2 FZD6 TFG CPEB4 PDAP1 DUSP1 GOLGA2 ZNF845 C9orf78 PRDX3 TGM2 CCT6A MYO1C FLNC TRAM2
SPATA13 SAMD4B NELFCD TCTN2 TENT5C ATP8A1 BCAR1 PAXIP1 GATA6 SLC6A8 FBXL20 GXYLT1 PTGES3 DNMBP KANK2 ANKRD44 PDS5B UBE2E1 DOP1A TRPS1 PRICKLE1 LAPTM4B LAMB1 UGCG TNRC6B
AP1G1 MAPKAP1 SLC35F5 DDB1 BRAF ZNF827 ASNSD1 EFNB2 IRS1 BAP1 GAN SLC12A7 ENO1 LGR4 APP HSD17B10 SYNE1 C11orf24 MRTFB DNAJC14 PDHB PABPN1 ELOA NONO ULBP2
SC5D TXLNA OSBPL11 CYFIP2 LRRC57 EDEM1 TBL1XR1 WDR20 SUPT7L SLC6A9 AGPS EPB41L2 ZNF654 UTP20 CTDSPL GNPTAB H1-2 PXK LUC7L2 POU2F1 MORF4L2 TMEM50A IRF2BPL CXorf38 NAA50
USP3 SIKE1 ALDH18A1 TRA2B RBM12B IDH1 TIMP1 GPI JMY ZNF431 YY1 DROSHA PRNP KIFC1 ACOX1 BIRC2 NIPBL KIF21A PRKD2 SNX17 PLAG1 TMEM18 ME1 SMC1A RAD54B
UBR5 PKM MTMR9 SOS1 CFH CFAP97 ABCA1 PRRC2A VAT1 TIMP3 ZNF24 ANKFY1 EHBP1 MSL1 PDCD6IP DHX30 NDUFB5 PDPK1 RAD21 SRGN RRBP1 QKI ECPAS TRIB3 ARL5B
SLC25A46 ZNF623 MTA2 POLK COPA KDM2A KIF1B PFAS OTUD5 ATF2 PTP4A2 CDC37L1 ZMYND19 ARHGAP39 LSM14B MBOAT2 OSBPL8 USP31 ATP6V1H ZBTB20 RBM47 KAT8 SERINC5 USP15 UGDH
APPL2 UBN2 CENPS GID4 NCOA6 PATJ MYH10 G3BP2 TFRC TRIM2 HAPLN1 SRSF2 RAB11FIP2 PARP2 RALY ZBTB25 P3H3 FOXN3 DCAF12 NDUFA5 MAZ MTF2 CXXC5 IRS2 CKAP5
GPATCH8 PIAS1 WASF2 PSMC3IP IL2RB ARID1B NHLRC3 PSMB6 KPNA5 TRPC4AP PLK2 EEF1AKMT2 TMTC4 CCNB2 CIT RCC2 NRAS CCNE2 ACADSB CEP20 DUSP10 TASOR TIPIN RANGAP1 ZDHHC21
ARCN1 TSR1 ATG2B ZNF253 PRDM2 ZNF354B NHLRC2 AKIRIN1 SETD1B FHIP1B CELF1 MBTPS1 ELK1 TIMM23 SORBS3 RNF41 UBTF CAPN1 NSUN3 CACHD1 ZMIZ2 IL17RB MDN1 MAP3K20 TP53INP2
COL4A1 FUBP3 PTDSS1 ENTREP3 ZNF721 ATG5 STX4 MARF1 ANTXR1 HCFC1 DNAJB11 KLHDC3 TRRAP GABPB1 PSMA5 ENPP4 CLOCK TOPORS ITPR1 DNAJA2 ZBTB37 PJA1 TNFRSF21 CYB5D1 LRPPRC
MYBL2 LTN1 CTTN ZBTB1 TECPR2 DCAF13 RDH10 CCNT2 PSMA3 UBA6 WBP2 TMED10 TMEM9B IQGAP2 ACBD5 TGFB2 NAB2 LCP1 LRP2 USP9Y HP1BP3 LINS1 CMC2 SHISA5 MARCHF5
ABCB10 DNAJC13 GPATCH2 PPP2R1A FLNA MBNL3 ATRAID FYCO1 EIF3A CREBBP PER2 SLAIN2 GARRE1 M6PR RNF11 KLHL14 JADE1 PLEKHM3 CCNI ISCA1 ITGA6 TEX30 PHIP TRIM8 C5orf15
CNNM4 AMD1 DYRK2 SPTLC2 KPNA4

Targets supported by HITS-CLIP, PAR-CLIP, qCLASH (126):
SIK2, FMN2, TP53BP2, YME1L1, ANLN, LSM4, TOP1, EREG, WDR26, CALM3, BHLHE40, MAP4K5, ADCY3, CREB3L2, HECTD1, PHTF1, CDK12, HNF1B, MT-CO2, ZCCHC24, PANK3, ARFGEF2, OSBP, ADAMTS3, SCD,
UBQLN1, TET3, MKI67, SIAE, LRP1, DUSP6, PITX1, TOMM20, CNEP1R1, TNRC18, DAB2IP, SART3, LAMP2, ARRDC4, DNAJB12, MTPN, HNRNPA1, PTPRJ, EFR3A, TESK1, CCND1, MT-CYB, FHIP2A, DDIT4, NUP43,
BCAT1, SLC38A2, FAM120A, TOP2B, METAP2, PAWR, USP45, KCTD15, CACUL1, NARS1, SP1, EEF1G, ADM, EWSR1, BTG2, YTHDF2, FASN, PABPC1, KDM5B, ARRDC3, BMAL2, PPP1R37, PIP5K1C, ZFC3H1, UBR4,
DCAF6, EIF4G2, CCT7, HMGA2, TMEM33, GDF11, PCMTD1, PKDCC, PTBP3, TJP1, CHCHD10, EIF4A2, COX20, TXNIP, FOSL2, LMBR1L, HSP90AA1, LTBP1, AXL, HSPH1, RASSF3, FN1, RPLP1, HYOU1, TRIM28,
DCBLD2, DNAJC27, CDC27, GPR180, MYLIP, VIM, ENTPD7, MT-CO1, EEF2, CTSA, MYCBP2, FPGT-TNNI3K, RPS6KA4, MIA3, PPP1R12C, ACTN4, ZC3H12C, HTATIP2, E2F7, EXOC5, SLC7A5, EIF3L, KLF2, PRUNE1, UGGT1,
CERK

Targets supported by HITS-CLIP, qCLASH (63):
PSMD4, ZNF430, DOCK1, GTF2I, PHAF1, SUMO1, RPRD1A, IAH1, HNRNPA3, ATP5MC3, RAB18, NCEH1, RPL13A, PPAT, GAREM1, BEND7, WIPI1, DSTN, PRKAG2, RGS7BP, BOD1L1, ARL8B, ZNF703, ELF3, XPO4,
VCPIP1, KLF4, BDNF, SH3D19, FBXO22, UCHL5, NKTR, SPRED2, ANKRD52, MYO1E, ZNF200, ENSG00000286239, EIF2A, USP4, BPHL, RAPGEF2, STRN, ABL2, NFIA, AMFR, VPS41, ZNF493, STC2, DMWD, PACS1,
ADAMTS9, TMSB4X, RNF113A, IER3IP1, RPL36A, VPS13A, FAM133B, TUBA1B, LAD1, TCEA1, CCT5, JOSD1, ATMIN

Targets supported by PAR-CLIP (983):
TAX1BP1, RIPOR2, MB, GNB3, BIVM, B4GALT3, ALS2, CLMP, ADAM11, ERP44, LYAR, NOVA2, MRPL37, CCDC136, PRLHR, ARGLU1, PPCS, ZNF395, NT5DC2, GPR174, FUCA2, MAP3K15, KLHL23, DSN1, MRPL39,
PLEKHJ1, CLSPN, TIMP4, UFSP2, PSMB4, TNFRSF13B, DCUN1D3, POLD2, CHRAC1, RNF6, XYLT2, POLG, RAB35, SZRD1, LRRC28, H3-3B, OSBPL3, ZNF263, ZNF749, SMIM10, C19orf47, TMEM200B, MLF1, SHMT2, RUNX1,
SMYD3, GDI1, TET1, CTSC, KCTD2, H4C16, FNBP1, ZNF730, RLIG1, CAMSAP3, THUMPD1, CPNE1, NDEL1, TMEM97, STT3A, B4GALNT1, RPL4, C12orf57, FCMR, PPP1R7, MPP7, SATB2, STXBP1, NGRN, MORC4,
SNX5, DNAJB6, DUSP14, SKIL, PRXL2B, ADAM15, HNRNPU, KDELR2, PPIL1, CDCP1, TERB1, SLC39A8, ONECUT3, SHKBP1, SLCO2A1, CEP95, SCAPER, S1PR2, ZSCAN26, JPT1, CTNNA1, GDAP1, RPS4X, MYO9B, DNTTIP2,
AP2A1, MRE11, SLC39A7, POLR3F, GOT2, NR5A2, PILRB, MSMP, HMBOX1, LIN28A, FADD, PPAN-P2RY11, IRF6, MPPE1, IL7R, SYT7, PYGL, FKBP9, OPA3, BMP2, PALM2, SLC39A1, PHF10, PAQR7, MIB1,
ZNF410, ZNF85, CELF2, RXRA, UBE2D1, DBN1, WDR46, FMNL1, SALL3, IFITM2, AXIN2, PES1, MEIS3, ZNF483, AKAP8, ARL3, SLC27A4, ALAD, CPT1A, CD274, PCSK5, ARL6IP4, ZBTB7B, PMP22, RNF31,
ZNF470, PRKACA, TAB2, BTD, LCORL, SBF1, SLC25A39, ZNF627, RRP7A, RBM8A, ADD2, GOLGA8B, SUV39H2, NFIL3, POLR2J, UTP23, ZMYM1, ZNF548, RNF34, ZNF681, AKIRIN2, ZNF559, STAMBP, DUSP12, MUC1,
TJP2, SLC39A14, RIMKLB, SDHD, MSL3, HLX, HOXA9, BCORL1, ITGB1, CSNK1D, HDGF, UBQLN4, SMIM13, MPDU1, ANKRD36C, IFNAR1, NOP16, SLC11A2, ITGB7, MAGEA4, EDRF1, MAGEA3, CASP1, LMNB2, TFAP2A,
ALDH4A1, IQCE, VPS28, GTSF1, SDHC, FCHO1, SPSB3, ACTA2, NKIRAS2, MBIP, WDR37, NQO1, MGLL, TNFSF12-TNFSF13, BCR, SMIM3, LSM14A, DUSP3, DEDD2, TK1, SELENOF, TSN, ERG28, ARL17B, NDUFC2,
EMG1, GRK4, PDP2, HNRNPUL1, CD74, HDAC5, DUS2, AP5B1, WDR82, PLCL2, TLNRD1, UCK2, SLC16A3, SACK1A, TBC1D25, MARK2, ITGA4, GRPEL2, NDUFB11, INCENP, SLC39A10, P4HB, MRPS33, YARS1, COASY,
B4GALT5, AMMECR1, CLIC1, PIWIL1, VCL, ABHD17B, VGF, NCK2, ATOSA, ZNF350, KYAT3, ENSA, CDCA5, AKAP8L, EFR3B, AIDA, CNOT12, BLOC1S3, KIF13A, TRPC6, FHIP2B, CLDN11, UBIAD1, PLCB3, PSME3,
ETFRF1, BRMS1L, G6PD, IRX2, KCNB1, GOLM1, CRAMP1, MPZL1, CPSF2, CD276, ZDHHC3, ARPC5, DUSP22, PLK1, ZNF790, RSL1D1, AHNAK, IER3, UBE2D3, ZXDA, RNF144A, RGS16, ARHGEF4, PLAUR, RAG1,
RAPH1, KHDRBS1, KLF16, ANKRD27, INAVA, CHAMP1, RING1, ATXN3, FAN1, FAM110C, STAT2, SRP19, STX7, BTNL9, GJB3, NEU3, MYH15, ZEB1, HSP90B1, SLCO6A1, TMEM69, CDC6, CYP2F1, PARP6, TTC17,
LDLRAD3, PDP1, ASB15, INPP5B, PLPP3, TARS2, FARSA, MTPAP, RBM22, HOXB6, OAS3, GEMIN2, NCKAP5L, AP1M2, MSN, SBK1, RERG, TAF9, ZMAT3, MIS12, CSPG5, KIF24, MTFMT, TNRC6A, ENSG00000285304,
POLR1A, BET1L, TUSC2, ZSWIM5, PDCL3, ZNF778, BAHCC1, C1orf52, CD69, MRGBP, TMEM41A, SNRPD2, TTLL5, IQSEC2, TMEM54, RAB11FIP5, CTPS1, USP36, NPBWR1, LPCAT1, RNASEH2B, CNNM3, RHOBTB3, TTC33, TOMM6,
RPL26L1, METRN, PRPS1, RUSC2, SBF2, ZNF525, DDR1, CLDN12, TMX1, ITGB1BP2, UBA5, MFGE8, NUP42, CUTC, RCC1, EMILIN2, MRPL19, CCDC51, RAB3A, PITX2, LLGL2, PPFIA3, COPZ1, NUSAP1, TLR3,
TUFM, PPIA, SUMO3, CARHSP1, TM7SF3, STAG2, AEBP2, AGFG2, RBM25, PPARGC1A, TMOD3, SURF4, SLC4A2, JAGN1, HM13, SYNPO, LEO1, KIAA1143, EIF4B, TEP1, FAM216A, SNAI1, RPL23, C11orf58, PARP9,
NOMO3, NDUFB2, GADD45A, DONSON, BCAS4, HEATR9, IGHMBP2, TRPM8, TMEM38B, CNOT4, ZNF777, ZNF197, SHISA9, ELOC, GCC1, PHF21A, SMARCC1, ZBED5, EML3, SCAMP2, PACSIN2, PDE3A, HSD17B11, WNK4, CLHC1,
KAT5, DSC3, SPTSSA, VPS26C, HMCES, TTC31, IRAK1BP1, KLHL28, BTF3, CYB561D1, RAB3D, CCDC9, CPSF1, CNNM1, SLC52A2, NOB1, REV1, MED6, POMP, LRFN1, PAIP1, NOP2, ANAPC15, RAD9A, TTC39A,
EEF1D, MXD1, CLTA, RAP1GAP2, CUX1, ATP13A3, KCNC3, SMIM15, SMUG1, CAV1, FAM168A, SBNO2, ZNF587B, SNRPC, TRAP1, TMEM63B, DDX51, PPL, PUS7, TFAM, SLC68A1, GCLC, CASP7, HDHD5, SLC25A30,
ABCC4, MECP2, ANKRD11, RPS6KA6, DBI, CSF1, CFAP410, VGLL4, ZNF232, IL33R, TMEM170A, WDR45B, ENSG00000284292, FIS1, SACK1G, ARSB, RDH11, RBL1, DNAAF5, RASSF8, EIF5A, RAB11FIP1, RPS29, HS1BP3, SLC16A10,
GSE1, MLF2, GNL2, OSGIN2, TRAPPC10, HSP90AB1, ZNF229, FOXB1, TUBA1C, TLL1, BNIP3L, MED15, PTPN2, PROSER2, ZNF641, ZNF568, LAMB4, SUCLA2, PPP6R1, CDKN1B, CLDND1, PYCR3, RUMY3, NUP62, SNRPD3,
DDX52, CHRNA10, ECH1, CCNT1, NHSL2, NRP1, AMOTL1, RPS6KA1, SELENOI, SEC22A, SLC37A3, DUSP28, SLC24A1, CCDC90B, ZNF319, CCNL1, JKAMP, PPP2R2C, STK36, C1RL, NUCB1, KLHL42, TMEM109, BTBD2, ZDHHC6,
PLTP, DAGLB, LDLRAD4, RPL31, RANBP1, AK2, NKAP, BCAP31, GINS1, PPM1G, NANP, RAB14, SOCS7, LCN2, TEX264, PGBD2, RBBP5, KPNA2, WNT2, RAET1L, MGAT5, PDCD11, GPAT4, ACTR1A, FTH1,
MEST, CSDE1, ZNF91, IDE, ACTL6A, JDP2, SEL1L2, ABHD17C, CAVIN3, ZSWIM4, B3GNT5, PPP5C, MRPL49, SLCO4A1, PXDN, PIK3AP1, OGFR, VRK3, RRN3, MDC1, SETD7, APOL6, SRI, BAG6, DENR,
ATP6V1E2, PIMREG, MRPS12, PAN2, TPM2, ANKRD13D, PPP1R9B, CD4, PRPF31, SYTL1, SIVA1, EARS2, ANKRA2, NIT2, CEBPG, SLC25A12, LLPH, NOPCHAP1, TFDP1, AICDA, THG1L, IRAK2, RNF38, SNRNP48, SHMT1,
KLF13, DEPDC7, SEPTIN6, PCED1A, DVL1, SIX3, VPS51, NCOR1, PARP1, CTDP1, FKBP10, ADSS1, SEMA3A, SF3A3, FCHSD1, NOL7, GMEB1, SNRPA, GABPA, PLEKHB2, NR2F6, EXPH5, PSMD13, ARPC1A, STX11,
LYRM2, ARSG, HAND1, DPP9, METTL21A, AKAP12, AZIN1, B3GNT3, SEMA3F, NFE2L3, NPC2, CARD8, IL4R, ALKBH5, DEF8, ALKBH3, CD226, USF2, NUDT5, ZNF596, CCDC93, CASP8AP2, ZNF551, RNF215, KIFBP,
ZSCAN12, NFKBIA, SGF29, KCTD7, SAMSN1, HDAC2, ZBBX, DESI1, TUBG1, BAG5, BMPR1A, ZNF800, LINC02693, KLHL33, LRRC8C, STX16, CNNM2, DNAJC8, TGOLN2, FIGN, B4GALT1, TLE1, ZIC5, H2AC12, LY6E,
SEMA6A, ZFP36, SLC32A1, RIMS3, ASIC3, C1orf74, DNAJC11, TBC1D17, ERI1, PRIM2, ZNF823, ZFAND1, AP4S1, SMARCA4, ZNF771, RNF167, CREB5, NDRG3, PODXL, COPS7A, CLASRP, KNSTRN, GRAMD4, SNAP47, TENT5A,
PABIR2, USP18, NSL1, GCNA, VASP, RIT1, INPP5K, AKNA, EFTUD2, FAAP24, MAF1, TALDO1, MFSD1, PHLDA3, PRDM1, MVD, CLPTM1, TIMM8A, GDF15, MCM7, EEF1A1, PDXDC1, SOCS3, SPINT2, KTI12,
SDC1, KDM1A, DPPA4, TSPAN1, MTAP, SLC25A38, GPR15, BLOC1S6, AOC3, ASB9, TJAP1, NUP210, KCNC4, BNC1, JRKL, ATXN7-1, MTERF3, DMPK, ASB6, LGALS3BP, METTL13, IRS4, SLC25A25, TSPAN7, RNASEH1,
ZNF37A, HYCC1, TMEM9, RNF187, CIDEC, CLEC2D, MAFF, RPL22, CHURC1, HES2, PALB2, RTN4, SERPINA1, PPM1B, DAD1, NCAPH2, MEPCE, MAPK6, ALDH1A3, FDPS, SMC6, RNF111, TGFBI, ATF4, SAMD9L,
ANKRD12, NNMT, AP1S3, CRK, KRT19, TBCA, MRPL17, SMCO4, TEX19, PBLD, ZNF140, SMG5, GPX8, PTPN22, PRPF18, SF3B5, NAPA, H2BC15, MSANTD4, RBBP8, FARP2, IDO1, TRIM6, PIK3C2A, RNF185,
SLC52A1, GNPDA1, RABIF, ANKZF1, POLR2J3, HOMER2, DDX10, ZFP82, KCNAB1, RMC1, GTF3A, TSSK6, BRPF1, SF3A1, NOL8, CAVIN1, NAT14, SHISA6, REEP4, INVS, HOXB4, EIF5AL1, CSNK1E, FANCG, EPSTI1,
DDX4, STEAP2, SLC3A2, NRGN, NHSL1, BICRAL, HOXC8, TWNK, SCRIB, FXR1, KCTD1, TAF7, PXN, UTP18, SOX12, CCDC178, MAGEA1, TIGAR, CYP19A1, SETD1A, ZNF214, NACC2, SELENON, REST, SLC7A6OS,
SLC35E2B, CPA6, CCAR2, C1orf174, LMAN1, ASPHD1, NCSTN, ANO10, COMMD4, PSMF1, NRBP2, LSM11, BABAM2, TPD52, SNX16, NR1H2, TCF19, PPWD1, PPAN, SNW1, IL7, CHST9, CGGBP1, LRRC8A, MRPL44,
MRPL58, TMEM265, CXADR, SSR1, MC1R, PRSS23, POGLUT3, ZNF717, P3H2, SERTAD2, U2AF2, DDX41, CUTA, PMM2, SKIC2, RPAP1, ITGA3, PTGES, TMEM190, TUBB6, C19orf53, FOXRED2, ADCY7, SNTB1, ZNF526,
RUNDC1, TRIM5, PTMA, PRELID1, PRPF3, METTL9, PTCD2, H4C8, RBPJ, ZNF814, CARS1, ZNF208, KIRREL1, ARHGEF2, SARAF, TMC4, RASSF1, RPS14, F8A1, TOMM40, ALDH2, NUMA1, BACH1, ARHGEF3, ORMDL1,
EOLA1, DNAH14, EIF4A3, MAP3K10, SRF, FURIN, RAP2A, RCE1

Targets supported by PAR-CLIP, qCLASH (16):
RPL37A EXOSC10 SSH1 MT2A ZNF728 HDGFL2 VPS35 RBM33 DDX19A ITGB4 EID1 PGAM1 RBM15B TP53I3 FOS MCOLN2

Targets supported by TRAP (1):
MYC

Targets supported by qCLASH (41):
MMP15, WDR59, PDGFA, RPL19, H2BC8, OR5AS1, SEPTIN9, TMEM41B, ZNF236, TMEM256-PLSCR3, ARHGDIA, H4C15, B2M, H2AC14, RPS6, HMGB2, SELENOS, GOLGA8J, DAZ2, PABPC4, AP2S1, TACR2, WDR77, SIAH2, HIC1,
LYZ, RBM14-RBM4, ZNF675, RPS24, MT-ND5, MDH1, MT-ATP6, THSD7A, TUBB4B, EMD, AFG2A, CDC25A, VARS2, CDKN3, RPS3A, ANXA5
